BBOX1 (Homo sapiens): relations recorded in MSigDB transcription factor motif sets

BBOX1 has its expression controlled by HOXA4; LEF1; NF1; PTF1A.